muscle strength decreased
Caenorhabditis elegans, WormBase phenotype annotations

Animals exhibit a decrease in muscle strength, as measured by a strength determining assay, compared to controls.

Identifier: WBPhenotype:0002659
Parent terms: is a muscle strength phenotype

Genes whose perturbation gives this phenotype (1):
- dys-1 (Dystrophin;Dystrophin-1): (allele) WBPaper00061159
